Axonal Transport
Homo sapiens, Enrichr library Elsevier Pathway Collection

Set type: genes taking part in a curated pathway
Resource: http://www.transgene.ru/disease-pathways/

Genes (25):
AKT1 BDNF CASP1 CASP6 CDK5 DCTN1 EGFR F8A1 HAP1 HGS HIP1 HTT KALRN KIF1A KIF3A KIF5A KLC1 NTRK1 NTRK2 RAB11A RAB5A SGK1 SNAP25 SORT1 ZDHHC17
